Organism: Homo sapiens
Source: DGIdb

Targets (4):
- CCL18 (C-C motif chemokine ligand 18): inhibitor; ChEMBL
- IFNG (interferon gamma): NCI
- IL2 (interleukin 2): NCI
- TOP2A (DNA topoisomerase II alpha): TTD

Compound: PEFLOXACIN
